# vesicle docking involved in exocytosis

Organism: Homo sapiens
Source: Harmonizome dataset GO Biological Process Annotations 2015
Set type: biological process

The initial attachment of a vesicle membrane to a target membrane, mediated by proteins protruding from the membrane of the vesicle and the target membrane, that contributes to exocytosis. (Gene Ontology, GO_0006904)

Genes (45):
BLOC1S6, CPLX2, EXOC4, EXOC6, EXOC6B, PLEK, RAB10, RAB12, RAB15, RAB26, RAB27A, RAB27B, RAB37, RAB3A, RAB3B, RAB3C, RAB3D, RAB40A, RAB40AL, RAB40B, RAB40C, RAB8A, RAB8B, RABEPK, RASEF,
SCFD1, SCFD2, SNAP25, SNPH, STX1A, STX1B, STXBP1, STXBP2, STXBP3, SYDE1, SYTL2, UNC13A, UNC13B, VAMP3, VPS18, VPS33A, VPS33B, VPS45, VTI1B, YKT6

Link: http://amigo.geneontology.org/amigo/term/GO:0006904
